TBX20 (Homo sapiens): relations recorded in MSigDB transcription factor motif sets

TBX20 has its expression controlled by ATF6; E4F1; FOXM1; PITX2.